Organism: Homo sapiens
Source: GTRD 20.06 (part 8 of 8)
Method: at least one ChIP-seq meta-cluster of the factor in the promoter, -1000 to +100 bp from the transcription start site

Bound genes, continued:
SPTBN2, SPTBN4, SPTBN5, SPTLC1, SPTLC2, SPTSSA, SPTSSB, SPTY2D1, SQLE, SQLE-DT, SQSTM1, SRA1, SRARP, SRBD1, SRC, SRCAP, SRCAP-AS1, SRCIN1, SRD5A1, SRD5A3, SRD5A3-AS1, SREBF1, SREBF2, SREK1, SREK1IP1,
SRF, SRFBP1, SRGAP1, SRGAP2, SRGAP2C, SRGAP3, SRGN, SRI, SRM, SRP14, SRP14-DT, SRP19, SRP54, SRP68, SRP72, SRP72P2, SRP9, SRPK1, SRPK2, SRPK3, SRPRA, SRPRB, SRR, SRRD, SRRM1,
SRRM2, SRRM2-AS1, SRRM3, SRRM4, SRRM5, SRRT, SRSF1, SRSF10, SRSF11, SRSF12, SRSF2, SRSF3, SRSF4, SRSF5, SRSF6, SRSF7, SRSF8, SRSF9, SRXN1, SS18, SS18L1, SS18L2, SSB, SSBP1, SSBP2,
SSBP3, SSBP4, SSC4D, SSH1, SSH2, SSH3, SSNA1, SSPOP, SSR1, SSR2, SSR3, SSR4, SSR4P1, SSRP1, SST, SSTR1, SSTR5, SSTR5-AS1, SSU72, SSU72-AS1, SSUH2, SSX2IP, ST13, ST18, ST20,
ST20-MTHFS, ST3GAL1, ST3GAL2, ST3GAL3, ST3GAL4, ST3GAL5, ST3GAL6, ST6GAL1, ST6GAL2, ST6GALNAC1, ST6GALNAC2, ST6GALNAC3, ST6GALNAC4, ST6GALNAC5, ST6GALNAC6, ST7-AS1, ST7-AS2, ST7-OT4, ST7L, ST8SIA1, ST8SIA2, ST8SIA3, ST8SIA4, ST8SIA6, ST8SIA6-AS1,
STAB2, STAC, STAC2, STAC3, STAG1, STAG1-DT, STAG2, STAG3, STAG3L1, STAG3L3, STAG3L4, STAG3L5P, STAM, STAM-DT, STAM2, STAMBP, STAMBPL1, STAP1, STAP2, STAR, STARD10, STARD13, STARD3, STARD3NL, STARD4,
STARD4-AS1, STARD5, STARD6, STARD7, STARD9, STAT1, STAT2, STAT3, STAT4, STAT4-AS1, STAT5A, STAT5B, STAT6, STAU1, STAU2, STAU2-AS1, STC2, STEAP1, STEAP2, STEAP2-AS1, STEAP3, STEEP1, STIL, STIM1, STIM1-AS1,
STIM2, STIM2-AS1, STIMATE, STIMATE-MUSTN1, STING1, STIP1, STK10, STK11, STK11IP, STK16, STK17A, STK17B, STK24, STK25, STK26, STK3, STK32A, STK32B, STK32C, STK33, STK35, STK36, STK38, STK38L, STK4,
STK4-DT, STK40, STKLD1, STMN1, STMN2, STMN3, STMN4, STMND1, STMP1, STN1, STOM, STOML1, STOML2, STON1-GTF2A1L, STON2, STOX1, STOX2, STPG1, STPG2, STPG3-AS1, STPG4, STRA6, STRA8, STRADA, STRADB,
STRAP, STRBP, STRC, STRIP1, STRIP2, STRIT1, STRN, STRN3, STRN4, STT3A, STT3A-AS1, STT3B, STUB1, STUB1-DT, STUM, STX10, STX11, STX12, STX16, STX16-NPEPL1, STX17, STX18, STX18-AS1, STX1A, STX1B,
STX2, STX3, STX4, STX5, STX5-DT, STX6, STX7, STX8, STXBP1, STXBP2, STXBP3, STXBP4, STXBP5, STXBP5-AS1, STXBP5L, STXBP6, STYK1, STYX, STYXL1, SUB1, SUCLA2, SUCLA2-AS1, SUCLG1, SUCLG2, SUCLG2-DT,
SUCO, SUDS3, SUFU, SUGCT, SUGCT-AS1, SUGP1, SUGP2, SUGT1, SUGT1-DT, SUGT1P1, SUGT1P3, SUGT1P4-STRA6LP, SUGT1P4-STRA6LP-CCDC180, SULF1, SULF2, SULT1A1, SULT1A2, SULT1B1, SULT1C2, SULT1C5P, SULT2A1, SULT2B1, SULT4A1, SULT6B1, SUMF2,
SUMO1, SUMO2, SUMO3, SUN1, SUN2, SUOX, SUPT16H, SUPT16HP1, SUPT20H, SUPT3H, SUPT4H1, SUPT5H, SUPT6H, SUPT7L, SUPV3L1, SURF1, SURF2, SURF4, SUSD1, SUSD3, SUSD4, SUSD5, SUSD6, SUV39H1, SUV39H2,
SUZ12, SV2A, SV2B, SV2C, SVBP, SVEP1, SVIL, SVIL-AS1, SVIP, SVOP, SVOPL, SWI5, SWSAP1, SWT1, SYAP1, SYBU, SYCE1L, SYCE2, SYCE3, SYCN, SYCP1, SYCP2, SYDE1, SYDE2, SYF2,
SYK, SYMPK, SYN1, SYN2, SYN3, SYNAGE, SYNC, SYNCRIP, SYNDIG1L, SYNE1, SYNE2, SYNE3-AS1, SYNE4, SYNGAP1, SYNGR1, SYNGR2, SYNGR3, SYNGR4, SYNJ1, SYNJ2, SYNJ2BP, SYNJ2BP-COX16, SYNM, SYNPO, SYNPO2,
SYNPO2L-AS1, SYNPR, SYNRG, SYP, SYP-AS1, SYPL1, SYPL1P1, SYPL2, SYS1, SYS1-DBNDD2, SYT1, SYT10, SYT11, SYT12, SYT14, SYT16, SYT17, SYT4, SYT5, SYT6, SYT7, SYT8, SYT9, SYT9-AS1, SYTL1,
SYTL2, SYTL3, SYVN1, SZRD1, SZT2, SZT2-AS1, TAAR4P, TAAR5, TAB1, TAB2, TAB3, TACC1, TACC2, TACC3, TACO1, TACR1-AS1, TADA1, TADA2A, TADA2B, TADA3, TAF1, TAF10, TAF11, TAF12, TAF13,
TAF15, TAF1A, TAF1A-AS1, TAF1B, TAF1C, TAF1D, TAF2, TAF3, TAF4, TAF4B, TAF5, TAF5L, TAF6, TAF6L, TAF7, TAF8, TAF9, TAF9B, TAFA2, TAFAZZIN, TAGAP, TAGAP-AS1, TAGLN2, TAGLN3, TAL1,
TAL2, TALDO1, TAMM41, TANC1, TANGO2, TANGO6, TANK, TAOK1, TAOK2, TAOK3, TAP1, TAP2, TAPBP, TAPBPL, TAPT1, TAPT1-AS1, TARBP1, TARBP2, TARDBP, TARDBPP2, TARID, TARS1, TARS2, TARS3, TAS1R1,
TAS1R3, TAS2R2, TASL, TASOR, TASOR2, TASP1, TAT, TAT-AS1, TATDN1, TATDN2, TATDN3, TAX1BP1, TAX1BP1-AS1, TAX1BP3, TBATA, TBC1D1, TBC1D10A, TBC1D10B, TBC1D10C, TBC1D12, TBC1D13, TBC1D14, TBC1D15, TBC1D16, TBC1D17,
TBC1D19, TBC1D2, TBC1D20, TBC1D22A, TBC1D22B, TBC1D23, TBC1D24, TBC1D25, TBC1D2B, TBC1D30, TBC1D31, TBC1D32, TBC1D3P7, TBC1D4, TBC1D5, TBC1D8, TBC1D8-AS1, TBC1D8B, TBC1D9, TBC1D9B, TBCA, TBCB, TBCC, TBCCD1, TBCD,
TBCEL, TBCK, TBK1, TBKBP1, TBL1X, TBL1XR1, TBL2, TBL3, TBP, TBPL1, TBX1, TBX10, TBX18, TBX2, TBX21, TBX3, TBX6, TBXA2R, TBXAS1, TC2N, TCAF1, TCAIM, TCAM1P, TCAP, TCEA1,
TCEA2, TCEA3, TCEAL1, TCEAL4, TCEAL7, TCEAL8, TCEAL9, TCEANC, TCEANC2, TCERG1, TCERG1L, TCF12, TCF19, TCF20, TCF24, TCF25, TCF3, TCF4, TCF7, TCF7L1, TCF7L2, TCFL5, TCHH, TCHP, TCIM,
TCIRG1, TCN1, TCN2, TCOF1, TCP1, TCP11, TCP11L1, TCP11L2, TCTA, TCTN1, TCTN2, TCTN3, TDG, TDH, TDH-AS1, TDO2, TDP1, TDP2, TDRD10, TDRD12, TDRD3, TDRD7, TDRKH, TDRKH-AS1, TDRP,
TEAD1, TEAD2, TEAD3, TEAD4, TEC, TECPR1, TECPR2, TECR, TECTB, TEDC1, TEDC2, TEF, TEFM, TEKT4, TEKT5, TELO2, Telomerase-vert, TEN1, TEN1-CDK3, TENM3, TENM4, TENT2, TENT4A, TENT4B, TENT5A,
TENT5B, TENT5C, TENT5C-DT, TEP1, TEPSIN, TERC, TERF1, TERF2, TERLR1, TERT, TES, TESC, TESK1, TESK2, TESMIN, TESPA1, TET1, TET2, TET3, TEX10, TEX14, TEX19, TEX2, TEX22, TEX261,
TEX264, TEX30, TEX38, TEX41, TEX46, TEX48, TEX54, TEX56P, TEX9, TF, TFAM, TFAP2A, TFAP2B, TFAP2C, TFAP4, TFB1M, TFB2M, TFCP2, TFCP2L1, TFDP1, TFDP2, TFE3, TFEB, TFF3, TFG,
TFIP11, TFIP11-DT, TFPI, TFPI2, TFPT, TFR2, TFRC, TGDS, TGFA, TGFB1, TGFB2, TGFB3, TGFBI, TGFBR1, TGFBR2, TGFBR3, TGFBR3L, TGFBRAP1, TGIF1, TGIF2, TGIF2-RAB5IF, TGILR, TGM2, TGM4, TGM7,
TGOLN2, TGS1, TH, TH2LCRR, THADA, THAP1, THAP10, THAP11, THAP12, THAP2, THAP3, THAP4, THAP5, THAP6, THAP7, THAP7-AS1, THAP8, THAP9, THAP9-AS1, THBD, THBS1, THBS3, THBS3-AS1, THBS4, THBS4-AS1,
THEM4, THEM6, THEMIS2, THG1L, THNSL1, THNSL2, THOC1, THOC2, THOC3, THOC5, THOC6, THOC7, THOP1, THPO, THRA, THRAP3, THRB, THRSP, THSD1, THSD4, THSD7A, THTPA, THUMPD1, THUMPD2, THUMPD3,
THUMPD3-AS1, THY1, THYN1, TIA1, TIAL1, TIAM1, TIAM1-AS1, TIAM2, TICAM1, TICAM2, TICRR, TIE1, TIFA, TIGAR, TIGD1, TIGD2, TIGD3, TIGD4, TIGD5, TIGD6, TIGD7, TIMCC, TIMELESS, TIMM10, TIMM10B,
TIMM13, TIMM17A, TIMM17B, TIMM21, TIMM22, TIMM23, TIMM23B, TIMM29, TIMM44, TIMM50, TIMM8A, TIMM8B, TIMM9, TIMMDC1, TIMP1, TIMP2, TIMP3, TINAGL1, TINCR, TINF2, TIPARP, TIPE1, TIPE2, TIPIN, TIPRL,
TIRAP, TJAP1, TJP1, TJP2, TJP3, TK1, TK2, TKFC, TKT, TLCD1, TLCD2, TLCD3A, TLCD3B, TLCD4, TLCD4-RWDD3, TLCD5, TLDC2, TLE1, TLE1-DT, TLE2, TLE3, TLE4, TLE5, TLE6, TLK1,
TLK2, TLL1, TLL2, TLN1, TLN2, TLNRD1, TLR1, TLR10, TLR12P, TLR4, TLR5, TLR6, TM2D1, TM2D2, TM2D3, TM4SF1, TM4SF1-AS1, TM4SF19-AS1, TM4SF20, TM4SF4, TM4SF5, TM6SF1, TM7SF2, TM7SF3, TM9SF1,
TM9SF2, TM9SF3, TM9SF4, TMA16, TMA7, TMA7B, TMBIM1, TMBIM4, TMBIM6, TMC1, TMC4, TMC5-AS1, TMC6, TMC7, TMC8, TMCC1, TMCC1-DT, TMCC2, TMCC3, TMCO1, TMCO4, TMCO6, TMED1, TMED10, TMED2,
TMED3, TMED4, TMED5, TMED7, TMED7-TICAM2, TMED8, TMED9, TMEFF1, TMEFF2, TMEM100, TMEM101, TMEM102, TMEM105, TMEM106A, TMEM106B, TMEM106C, TMEM107, TMEM108, TMEM109, TMEM109-DT, TMEM11, TMEM11-DT, TMEM114, TMEM115, TMEM116,
TMEM117, TMEM120A, TMEM120B, TMEM121, TMEM121B, TMEM123, TMEM123-DT, TMEM125, TMEM126A, TMEM126B, TMEM127, TMEM128, TMEM129, TMEM131, TMEM131L, TMEM132A, TMEM132B, TMEM132D-AS1, TMEM134, TMEM135, TMEM138, TMEM139, TMEM140, TMEM141, TMEM143,
TMEM144, TMEM145, TMEM147, TMEM147-AS1, TMEM14A, TMEM14B, TMEM14B-DT, TMEM14C, TMEM14EP, TMEM150A, TMEM150B, TMEM151A, TMEM151B, TMEM154, TMEM156, TMEM160, TMEM161A, TMEM161B, TMEM161B-DT, TMEM164, TMEM165, TMEM167A, TMEM167B, TMEM168, TMEM169,
TMEM17, TMEM170A, TMEM170B, TMEM171, TMEM175, TMEM176A, TMEM177, TMEM178A, TMEM178B, TMEM179, TMEM179B, TMEM18, TMEM18-DT, TMEM181, TMEM182, TMEM183A, TMEM183AP1, TMEM184A, TMEM184B, TMEM184B-AS1, TMEM184C, TMEM185A, TMEM185B, TMEM186, TMEM187,
TMEM191A, TMEM191C, TMEM192, TMEM196, TMEM198, TMEM198B, TMEM200A, TMEM200B, TMEM200C, TMEM201, TMEM203, TMEM204, TMEM205, TMEM208, TMEM209, TMEM214, TMEM216, TMEM217, TMEM218, TMEM219, TMEM220, TMEM220-AS1, TMEM222, TMEM223, TMEM225B,
TMEM229A, TMEM229B, TMEM230, TMEM231, TMEM232, TMEM233, TMEM234, TMEM237, TMEM238, TMEM240, TMEM242, TMEM243, TMEM245, TMEM248, TMEM25, TMEM250, TMEM252, TMEM252-DT, TMEM254, TMEM255B, TMEM256, TMEM258, TMEM259, TMEM260, TMEM263,
TMEM263-DT, TMEM266, TMEM267, TMEM268, TMEM271, TMEM272, TMEM273, TMEM277P, TMEM30A-DT, TMEM33, TMEM35B, TMEM37, TMEM38A, TMEM38B, TMEM39A, TMEM39B, TMEM40, TMEM41A, TMEM41B, TMEM42, TMEM43, TMEM44, TMEM45A, TMEM45B, TMEM50A,
TMEM50B, TMEM51, TMEM51-AS1, TMEM52, TMEM52B, TMEM53, TMEM54, TMEM59, TMEM59L, TMEM60, TMEM62, TMEM63A, TMEM63B, TMEM63C, TMEM64, TMEM65, TMEM67, TMEM68, TMEM69, TMEM70, TMEM72, TMEM74B, TMEM79, TMEM80, TMEM82,
TMEM86A, TMEM86B, TMEM87A, TMEM87B, TMEM8B, TMEM9, TMEM91, TMEM92, TMEM94, TMEM97, TMEM9B, TMF1, TMIGD2, TMIGD3, TMOD1, TMOD2, TMOD3, TMPO, TMPO-AS1, TMPOP2, TMPPE, TMPRSS13, TMPRSS3, TMPRSS4, TMPRSS5,
TMPRSS6, TMPRSS7, TMSB10, TMSB15B, TMSB4X, TMSB4XP4, TMSB4Y, TMT1A, TMT1B, TMTC1, TMTC2, TMTC3, TMTC4, TMUB1, TMUB2, TMX1, TMX2, TMX2-CTNND1, TMX3, TMX4, TNC, TNFAIP1, TNFAIP2, TNFAIP3, TNFAIP8,
TNFRSF10A, TNFRSF10A-DT, TNFRSF10B, TNFRSF10C, TNFRSF10D, TNFRSF11A, TNFRSF11B, TNFRSF12A, TNFRSF13C, TNFRSF14, TNFRSF19, TNFRSF1A, TNFRSF1B, TNFRSF21, TNFRSF25, TNFRSF6B, TNFRSF8, TNFRSF9, TNFSF10, TNFSF11, TNFSF13B, TNFSF14, TNFSF15, TNFSF18, TNFSF4,
TNFSF9, TNIK, TNIP1, TNIP2, TNK2, TNKS, TNKS2, TNKS2-DT, TNN, TNNC2, TNNI1, TNNI2, TNNI3, TNNT1, TNNT2, TNNT3, TNPO1, TNPO2, TNPO3, TNR, TNRC18, TNRC6A, TNRC6B, TNRC6C, TNRC6C-AS1,
TNS1, TNS2, TNS2-AS1, TNS3, TNS4, TNXB, TOB1, TOB1-AS1, TOB2, TOE1, TOGARAM1, TOGARAM2, TOLLIP, TOLLIP-DT, TOM1, TOM1L1, TOM1L2, TOMM20, TOMM20L, TOMM20P3, TOMM22, TOMM34, TOMM40, TOMM40L, TOMM5,
TOMM6, TOMM7, TOMM70, TONSL, TOP1, TOP1MT, TOP2A, TOP2B, TOP3A, TOP3B, TOP6BL, TOPBP1, TOR1A, TOR1AIP1, TOR1AIP2, TOR1B, TOR2A, TOR3A, TOR4A, TOX, TOX-DT, TOX2, TOX4, TP53, TP53AIP1,
TP53BP1, TP53BP2, TP53I11, TP53I13, TP53I3, TP53INP1, TP53INP2, TP53RK, TP53TG1, TP53TG3GP, TP53TG5, TP73-AS2, TPBG, TPBGL, TPCN1, TPCN2, TPD52, TPD52L1, TPD52L2, TPGS1, TPGS2, TPH2, TPI1, TPI1P2, TPK1,
TPM1, TPM2, TPM3, TPM3P9, TPM4, TPMT, TPP1, TPP2, TPPP, TPPP2, TPPP3, TPR, TPRA1, TPRG1, TPRG1L, TPRG1LP1, TPRKB, TPRN, TPSG1, TPST1, TPST2, TPT1, TPTEP1, TPX2, TRA2A,
TRA2B, TRABD, TRABD-AS1, TRABD2B, TRADD, TRAF1, TRAF2, TRAF3, TRAF3IP2, TRAF3IP2-AS1, TRAF3IP3, TRAF4, TRAF6, TRAF7, TRAFD1, TRAIP, TRAJ11, TRAJ12, TRAJ22, TRAJ23, TRAJ32, TRAJ35, TRAJ37, TRAJ5, TRAJ7,
TRAK1, TRAK2, TRAM1, TRAM1L1, TRAM2, TRAM2-AS1, TRANK1, TRAP1, TRAPPC1, TRAPPC10, TRAPPC11, TRAPPC12, TRAPPC13, TRAPPC14, TRAPPC2, TRAPPC2B, TRAPPC2L, TRAPPC3, TRAPPC4, TRAPPC5, TRAPPC6A, TRAPPC6B, TRAPPC8, TRAPPC9, TRAV13-2,
TRAV41, TRAV6, TRAV8-4, TRBV10-2, TRBV11-3, TRBV12-1, TRBV13, TRBV24-1, TRBV29OR9-2, TRBV3-1, TRBV30, TRBV5-1, TRBV8-1, TRCR1, TRDMT1, TRDV3, TREML4, TRERF1, TREX1, TREX2, TRG-AS1, TRGC2, TRGV10, TRGV11, TRGV7,
TRGV9, TRGVB, TRHDE, TRIAP1, TRIB1, TRIB2, TRIB3, TRIM11, TRIM11-AS1, TRIM13, TRIM14, TRIM15, TRIM16, TRIM16L, TRIM2, TRIM21, TRIM22, TRIM23, TRIM24, TRIM25, TRIM26, TRIM27, TRIM28, TRIM29, TRIM3,
TRIM32, TRIM33, TRIM34, TRIM35, TRIM36, TRIM37, TRIM38, TRIM39, TRIM4, TRIM41, TRIM44, TRIM45, TRIM46, TRIM47, TRIM5, TRIM52, TRIM55, TRIM56, TRIM59, TRIM59-IFT80, TRIM6, TRIM6-TRIM34, TRIM62, TRIM64FP, TRIM65,
TRIM67, TRIM68, TRIM69, TRIM7, TRIM77, TRIM8, TRIM80P, TRIM9, TRIO, TRIOBP, TRIP10, TRIP11, TRIP12, TRIP13, TRIP4, TRIP6, TRIQK, TRIR, TRIT1, TRMO, TRMT1, TRMT10A, TRMT10B, TRMT10C, TRMT11,
TRMT112, TRMT112P8, TRMT13, TRMT1L, TRMT2A, TRMT2B, TRMT44, TRMT5, TRMT6, TRMT61A, TRMT61B, TRMU, TRNAU1AP, TRNP1, TRNT1, TRO, TROAP, TRPA1, TRPC1, TRPC2, TRPC3, TRPC4, TRPC4AP, TRPC6P5, TRPC7,
TRPM3, TRPM4, TRPM6, TRPM7, TRPM8, TRPS1, TRPT1, TRPV2, TRPV3, TRRAP, TRUB1, TRUB2, TSACC, TSC1, TSC2, TSC22D1, TSC22D1-AS1, TSC22D2, TSC22D3, TSC22D4, TSEN15, TSEN2, TSEN34, TSEN54, TSFM,
TSG101, TSGA10, TSHR, TSHZ1, TSHZ2, TSKU, TSKU-AS1, TSLIG1, TSLIG2, TSLIG3B, TSLIG3C, TSLP, TSN, TSNARE1, TSNAX, TSNAX-DISC1, TSNAX-DT, TSNAXIP1, TSPAN1, TSPAN10, TSPAN12, TSPAN13, TSPAN14, TSPAN16, TSPAN17,
TSPAN18, TSPAN19, TSPAN2, TSPAN3, TSPAN31, TSPAN32, TSPAN4, TSPAN5, TSPAN6, TSPAN7, TSPAN8, TSPAN9, TSPEAR, TSPEAR-AS1, TSPOAP1, TSPOAP1-AS1, TSPYL1, TSPYL2, TSPYL4, TSPYL5, TSPYL6, TSR1, TSR2, TSR3, TSSC2,
TSSC4, TSSK1B, TSSK3, TSSK4, TSSK6, TST, TSTD1, TSTD2, TSTD3, TTBK2, TTC1, TTC12, TTC12-DT, TTC13, TTC14, TTC14-DT, TTC16, TTC17, TTC19, TTC21A, TTC21B, TTC22, TTC23, TTC23-AS1, TTC23L,
TTC23L-AS1, TTC24, TTC27, TTC28, TTC28-AS1, TTC3, TTC31, TTC32, TTC33, TTC34, TTC36, TTC36-AS1, TTC38, TTC39A, TTC39B, TTC39C, TTC39C-AS1, TTC4, TTC41P, TTC5, TTC6, TTC7A, TTC8, TTC9, TTC9-DT,
TTC9B, TTC9C, TTF1, TTF2, TTI1, TTI2, TTK, TTL, TTLL1, TTLL11, TTLL12, TTLL13, TTLL3, TTLL4, TTLL5, TTLL6, TTLL7, TTLL9, TTPA, TTPAL, TTR, TTTY14, TTTY15, TTYH2, TTYH3,
TUB, TUBA1A, TUBA1B, TUBA1C, TUBA3FP, TUBA4A, TUBA4B, TUBA8, TUBAP1, TUBAP11, TUBB, TUBB2A, TUBB2B, TUBB2BP1, TUBB3, TUBB4A, TUBB4B, TUBB6, TUBB8, TUBB8P4, TUBBP6, TUBD1, TUBE1, TUBG1, TUBG2,
TUBGCP2, TUBGCP3, TUBGCP4, TUBGCP5, TUBGCP6, TUFM, TUFT1, TUG1, TULP1, TULP2, TULP3, TULP4, TUNAR, TUSC1, TUSC2, TUSC3, TUT1, TUT4, TUT7, TVP23A, TVP23B, TVP23C, TVP23C-CDRT4, TWF1, TWF2,
TWF2-DT, TWIST1, TWIST2, TWNK, TWSG1, TWSG1-DT, TXK, TXLNA, TXLNB, TXLNG, TXLNGY, TXN, TXN2, TXNDC11, TXNDC12, TXNDC15, TXNDC16, TXNDC17, TXNDC2, TXNDC5, TXNDC9, TXNIP, TXNL1, TXNL4A, TXNL4B,
TXNRD1, TXNRD2, TXNRD3, TYK2, TYMP, TYMS, TYRO3, TYROBP, TYSND1, TYW1, TYW1B, TYW2, TYW3, TYW5, TZMP1, U2AF1L4, U2AF2, U2SURP, U2SURP-AS1, U47924.1, U47924.2, U62317.3, U62631.1, U8, U91324.1,
U91328.3, U95743.1, UACA, UAP1, UAP1L1, UBA1, UBA2, UBA3, UBA5, UBA52, UBA6, UBA6-DT, UBA7, UBAC1, UBAC2, UBAC2-AS1, UBALD1, UBALD2, UBAP1, UBAP1L, UBAP2, UBAP2L, UBASH3A, UBASH3B, UBB,
UBC, UBE2A, UBE2B, UBE2C, UBE2D1, UBE2D2, UBE2D3, UBE2D4, UBE2E1, UBE2E2, UBE2E2-DT, UBE2E3, UBE2F, UBE2F-SCLY, UBE2G1, UBE2G2, UBE2H, UBE2I, UBE2I-AS1, UBE2J1, UBE2J2, UBE2K, UBE2L3, UBE2L5, UBE2L6,
UBE2M, UBE2N, UBE2O, UBE2Q1, UBE2Q2, UBE2Q2P1, UBE2Q2P2, UBE2R2, UBE2S, UBE2T, UBE2V1, UBE2V1P4, UBE2V2, UBE2W, UBE2Z, UBE3A, UBE3B, UBE3C, UBE3D, UBE4A, UBE4B, UBFD1, UBIAD1, UBL5, UBL7,
UBL7-DT, UBLCP1, UBN1, UBN2, UBOX5, UBP1, UBQLN1, UBQLN1-AS1, UBQLN2, UBQLN4, UBR1, UBR2, UBR3, UBR4, UBR5, UBR7, UBTD1, UBTD2, UBTF, UBXN1, UBXN10, UBXN11, UBXN2A, UBXN2B, UBXN4,
UBXN6, UBXN7, UBXN7-AS1, UBXN8, UCA1, UCHL1, UCHL1-DT, UCHL3, UCHL5, UCK1, UCKL1, UCN, UCN2, UCP2, UCP3, UEVLD, UFC1, UFD1, UFD1-AS1, UFL1, UFM1, UFSP1, UFSP2, UGCG, UGDH,
UGDH-AS1, UGGT1, UGGT2, UGP2, UGT1A1, UGT1A6, UGT2A3, UGT2B10, UGT2B11, UGT2B15, UGT2B28, UGT2B7, UGT3A1, UGT3A2, UHMK1, UHRF1, UHRF2, UICLM, UIMC1, ULBP1, ULBP2, ULBP3, ULK1, ULK2, ULK3,
ULK4, UMAD1, UMLILO, UMODL1-AS1, UMPS, UNC119, UNC119B, UNC13A, UNC13B, UNC13C, UNC13D, UNC45A, UNC50, UNC5A, UNC5B, UNC5B-AS1, UNC5C, UNC5D, UNC79, UNC80, UNC93A, UNC93B1, UNG, UNK, UNKL,
UNKL-AS1, UPB1, UPF1, UPF2, UPF3A, UPF3B, UPK3A, UPP1, UPP2, UPRT, UQCC1, UQCC2, UQCC3, UQCC4, UQCC5, UQCC6, UQCR10, UQCR11, UQCRB, UQCRB-AS1, UQCRBP2, UQCRC1, UQCRC2, UQCRFS1-DT, UQCRH,
UQCRQ, URAHP, URB1, URB2, URGCP, URI1, URM1, UROD, UROS, USB1, USE1, USF1, USF2, USF3, USH1G, USHBP1, USO1, USP1, USP10, USP11, USP12, USP13, USP14, USP15, USP16,
USP17L18, USP17L24, USP18, USP19, USP2, USP2-AS1, USP20, USP21, USP22, USP24, USP25, USP27X, USP27X-DT, USP28, USP3, USP3-AS1, USP30, USP31, USP32, USP33, USP34, USP34-DT, USP35, USP36, USP37,
USP38, USP38-DT, USP39, USP4, USP40, USP41P, USP42, USP43, USP44, USP45, USP47, USP48, USP49, USP5, USP51, USP53, USP54, USP6NL, USP7, USP8, USP9X, USPL1, UST, UTP11, UTP14A,
UTP15, UTP18, UTP20, UTP23, UTP25, UTP3, UTP4, UTP6, UTRN, UTS2B, UVRAG, UVSSA, UXS1, UXT-AS1, VAC14, VAMP1, VAMP2, VAMP3, VAMP4, VAMP7, VAMP8, VANGL1, VANGL2, VAPA, VAPB,
VARS1, VARS2, VASH1, VASH2, VASN, VASP, VAT1, VAT1L, VAV1, VAV2, VAV3, VAV3-AS1, VAX1, VAX2, VBP1, VCAM1, VCAN, VCF1, VCF2, VCL, VCP, VCPIP1, VCPKMT, VDAC1, VDAC1P13,
VDAC2, VDAC3, VDR, VEGFA, VEGFB, VEPH1, VESTAR, VEZF1, VEZT, VGF, VGLL3, VGLL4, VHL, VIL1, VILL, VIM, VIM-AS1, VIP, VIPAS39, VIPR1, VIRMA, VIRMA-DT, VIT, VKORC1, VKORC1L1,
VLDLR, VLDLR-AS1, VMA12, VMA21, VMA22, VMAC, VMO1, VMP1, VN1R106P, VN1R96P, VNN1, VNN2, VNN3P, VOPP1, VPREB1, VPS11, VPS13A-AS1, VPS13B, VPS13B-DT, VPS13C, VPS13D, VPS16, VPS18, VPS25, VPS26A,
VPS26B, VPS26BP1, VPS26C, VPS28, VPS29, VPS33A, VPS33B, VPS33B-DT, VPS35, VPS35L, VPS36, VPS37A, VPS37B, VPS37C, VPS37D, VPS39, VPS41, VPS45, VPS4A, VPS4B, VPS50, VPS51, VPS52, VPS53, VPS54,
VPS72, VPS8, VPS9D1, VPS9D1-AS1, VRK1, VRK2, VRK3, VRTN, VSIG1, VSIG10, VSIG10L, VSIR, VSNL1, VSTM2A, VSTM2L, VSTM5, VTA1, VTCN1, VTI1A, VTI1B, VTN, VTRNA1-1, VTRNA1-2, VTRNA1-3, VWA1,
VWA3A, VWA3B, VWA5A, VWA5B2, VWA7, VWA8, VWA8-AS1, VWC2, VWC2L, VWCE, VWDE, VXN, WAC, WAPL, WAPL-DT, WARS1, WARS2, WARS2-AS1, WAS, WASF1, WASF2, WASF3, WASH3P, WASHC2A, WASHC2C,
WASHC2FP, WASHC3, WASHC4, WASHC5, WASL, WASL-DT, WBP1, WBP11, WBP2, WBP2NL, WBP4, WDCP, WDFY1, WDFY2, WDFY3, WDFY3-AS2, WDFY4, WDHD1, WDPCP, WDR1, WDR11, WDR11-DT, WDR12, WDR13, WDR17,
WDR18, WDR19, WDR20, WDR24, WDR25, WDR26, WDR27, WDR3, WDR31, WDR33, WDR35, WDR35-DT, WDR36, WDR37, WDR38, WDR4, WDR41, WDR43, WDR44, WDR45, WDR45B, WDR46, WDR47, WDR48, WDR5,
WDR53, WDR54, WDR55, WDR59, WDR5B, WDR5B-DT, WDR6, WDR62, WDR7, WDR70, WDR72, WDR73, WDR74, WDR75, WDR76, WDR77, WDR81, WDR82, WDR83, WDR83OS, WDR86-AS1, WDR87, WDR89, WDR90, WDR91,
WDR93, WDR97, WDSUB1, WDTC1, WEE1, WEE2-AS1, WFDC1, WFDC3, WFS1, WHAMM, WHR1, WHRN, WHSC1L2P, WIF1, WIPF1, WIPF2, WIPF3, WIPI1, WIPI2, WIZ, WLS, WNK1, WNK2, WNK3, WNK4,
WNT1, WNT10A, WNT11, WNT2B, WNT3, WNT3A, WNT5A, WNT5A-AS1, WNT5B, WNT7A, WNT7B, WNT8A, WNT9A, WNT9B, WRAP53, WRAP73, WRN, WRNIP1, WSB1, WSB2, WSCD1, WSCD2, WT1-AS, WTAP, WTAPP1,
WTIP, WWC1, WWC2, WWC2-AS1, WWC2-AS2, WWC3, WWOX, WWP1, WWP1-AS1, WWP2, WWTR1, WWTR1-AS1, XAB2, XBP1, XDH, XIAP, XIRP1, XIRP2, XIST, XKR4, XKR4-AS1, XKR6, XKR7, XKR9, XKRX,
XNDC1N, XPA, XPC, XPNPEP1, XPNPEP2, XPNPEP3, XPO1, XPO4, XPO5, XPO6, XPO7, XPOT, XPOTP1, XPR1, XRCC1, XRCC2, XRCC3, XRCC4, XRCC5, XRCC6, XRN1, XRN2, XRRA1, XTBD1, XXYLT1,
XXYLT1-AS2, XYLB, XYLT1, XYLT2, YAE1, YAE1-DT, YAF2, YAP1, YAP1-DT, YARS1, YARS2, YBEY, YBX1, YBX1P7, YBX3, YDJC, YEATS2, YEATS4, YES1, YIF1A, YIF1B, YIPF1, YIPF2, YIPF3, YIPF4,
YIPF5, YIPF6, YIPF7, YJU2, YJU2B, YKT6, YLPM1, YME1L1, YOD1, YPEL1, YPEL2, YPEL3, YPEL3-DT, YPEL4, YPEL5, YRDC, YTHDC1, YTHDC2, YTHDF1, YTHDF2, YTHDF3, YWHAB, YWHAE, YWHAG, YWHAH,
YWHAH-AS1, YWHAQ, YWHAZ, YY1, YY1AP1, Y_RNA, Z82214.1, Z82244.2, Z85994.1, Z93241.1, Z93930.2, Z93930.3, Z94721.1, Z95114.4, Z97192.1, Z97205.1, Z97653.1, Z98752.4, Z98941.1, Z99572.1, Z99774.1, Z99943.1, ZACN, ZAR1L, ZBBX,
ZBED1, ZBED11, ZBED3, ZBED3-AS1, ZBED4, ZBED5, ZBED5-AS1, ZBED6, ZBED8, ZBED8L, ZBP1, ZBTB1, ZBTB10, ZBTB11, ZBTB11-AS1, ZBTB12, ZBTB14, ZBTB16, ZBTB17, ZBTB18, ZBTB2, ZBTB20, ZBTB20-AS3, ZBTB20-AS4, ZBTB20-AS5,
ZBTB21, ZBTB22, ZBTB24, ZBTB25, ZBTB26, ZBTB3, ZBTB32, ZBTB33, ZBTB34, ZBTB35, ZBTB37, ZBTB38, ZBTB39, ZBTB4, ZBTB40, ZBTB41, ZBTB42, ZBTB43, ZBTB44, ZBTB44-DT, ZBTB45, ZBTB47, ZBTB48, ZBTB49, ZBTB5,
ZBTB6, ZBTB7A, ZBTB7B, ZBTB7C, ZBTB8A, ZBTB8B, ZBTB9, ZC2HC1A, ZC2HC1C, ZC3H10, ZC3H11A, ZC3H12A, ZC3H12C, ZC3H12D, ZC3H13, ZC3H14, ZC3H15, ZC3H18, ZC3H3, ZC3H4, ZC3H6, ZC3H7A, ZC3H7B, ZC3H8, ZC3HAV1,
ZC3HAV1L, ZC3HC1, ZC4H2, ZCCHC10, ZCCHC12, ZCCHC14, ZCCHC17, ZCCHC18, ZCCHC2, ZCCHC24, ZCCHC4, ZCCHC7, ZCCHC8, ZCCHC9, ZCRB1, ZCWPW1, ZCWPW2, ZDBF2, ZDHHC1, ZDHHC11, ZDHHC11B, ZDHHC12, ZDHHC13, ZDHHC14, ZDHHC15,
ZDHHC16, ZDHHC17, ZDHHC18, ZDHHC19, ZDHHC2, ZDHHC20, ZDHHC20P3, ZDHHC21, ZDHHC22, ZDHHC23, ZDHHC24, ZDHHC3, ZDHHC4, ZDHHC5, ZDHHC6, ZDHHC7, ZDHHC8, ZDHHC8BP, ZDHHC9, ZEB1, ZEB1-AS1, ZEB2, ZEB2-AS1, ZER1, ZFAND1,
ZFAND2A, ZFAND2A-DT, ZFAND2B, ZFAND3, ZFAND3-DT, ZFAND4, ZFAND5, ZFAND6, ZFAS1, ZFAT, ZFC3H1, ZFHX2, ZFHX3, ZFHX3-AS1, ZFHX4, ZFHX4-AS1, ZFP1, ZFP14, ZFP2, ZFP28, ZFP28-DT, ZFP3, ZFP3-DT, ZFP30, ZFP36,
ZFP36L1, ZFP36L2, ZFP37, ZFP41, ZFP42, ZFP57, ZFP62, ZFP64, ZFP69, ZFP69B, ZFP82, ZFP90, ZFP91, ZFPL1, ZFPM1, ZFPM1-AS1, ZFR, ZFR2, ZFTA, ZFTRAF1, ZFX, ZFX-AS1, ZFY, ZFYVE1, ZFYVE16,
ZFYVE19, ZFYVE21, ZFYVE26, ZFYVE27, ZFYVE28, ZFYVE9, ZG16B, ZGLP1, ZGPAT, ZGRF1, ZHX1, ZHX1-C8orf76, ZHX2, ZHX3, ZIC1, ZIC2, ZIC3, ZIC4, ZIK1, ZIM2, ZIM2-AS1, ZKSCAN1, ZKSCAN2, ZKSCAN2-DT, ZKSCAN3,
ZKSCAN4, ZKSCAN5, ZKSCAN7, ZKSCAN8, ZMAT1, ZMAT2, ZMAT3, ZMAT4, ZMAT5, ZMIZ1, ZMIZ1-AS1, ZMIZ2, ZMPSTE24, ZMYM1, ZMYM2, ZMYM3, ZMYM4, ZMYM5, ZMYM6, ZMYND10, ZMYND11, ZMYND12, ZMYND15, ZMYND19, ZMYND8,
ZNF10, ZNF100, ZNF101, ZNF106, ZNF107, ZNF112, ZNF114, ZNF12, ZNF121, ZNF124, ZNF132, ZNF133, ZNF134, ZNF135, ZNF136, ZNF138, ZNF14, ZNF140, ZNF141, ZNF142, ZNF143, ZNF143-AS1, ZNF146, ZNF148, ZNF154,
ZNF155, ZNF16, ZNF160, ZNF165, ZNF169, ZNF17, ZNF174, ZNF175, ZNF177, ZNF18, ZNF180, ZNF181, ZNF182, ZNF184, ZNF185, ZNF189, ZNF19, ZNF195, ZNF2, ZNF20, ZNF200, ZNF202, ZNF205, ZNF207, ZNF211,
ZNF212, ZNF213, ZNF213-AS1, ZNF214, ZNF217, ZNF219, ZNF22, ZNF22-AS1, ZNF221, ZNF222, ZNF223, ZNF224, ZNF225, ZNF225-AS1, ZNF226, ZNF227, ZNF229, ZNF23, ZNF230, ZNF230-DT, ZNF232, ZNF232-AS1, ZNF233, ZNF234, ZNF235,
ZNF236, ZNF236-DT, ZNF239, ZNF24, ZNF248, ZNF25, ZNF25-DT, ZNF250, ZNF251, ZNF252P, ZNF252P-AS1, ZNF253, ZNF254, ZNF256, ZNF26, ZNF260, ZNF263, ZNF264, ZNF266, ZNF267, ZNF268, ZNF271P, ZNF273, ZNF274, ZNF276,
ZNF277, ZNF28, ZNF280A, ZNF280B, ZNF280C, ZNF280D, ZNF281, ZNF282, ZNF283, ZNF284, ZNF285, ZNF286A, ZNF286B, ZNF287, ZNF292, ZNF295-AS1, ZNF296, ZNF3, ZNF30, ZNF300, ZNF302, ZNF304, ZNF311, ZNF316, ZNF317,
ZNF318, ZNF319, ZNF32, ZNF320, ZNF321P, ZNF322, ZNF324, ZNF324B, ZNF326, ZNF329, ZNF331, ZNF333, ZNF334, ZNF335, ZNF337, ZNF337-AS1, ZNF33A, ZNF33B, ZNF34, ZNF341, ZNF341-AS1, ZNF343, ZNF345, ZNF346, ZNF347,
ZNF35, ZNF350, ZNF354A, ZNF354B, ZNF354C, ZNF358, ZNF362, ZNF365, ZNF367, ZNF37A, ZNF37BP, ZNF382, ZNF383, ZNF384, ZNF385A, ZNF385B, ZNF385C, ZNF391, ZNF394, ZNF395, ZNF397, ZNF398, ZNF407, ZNF407-AS1, ZNF408,
ZNF41, ZNF410, ZNF414, ZNF416, ZNF417, ZNF418, ZNF419, ZNF420, ZNF423, ZNF425, ZNF426, ZNF426-DT, ZNF428, ZNF429, ZNF43, ZNF430, ZNF431, ZNF432, ZNF433, ZNF433-AS1, ZNF436, ZNF436-AS1, ZNF438, ZNF439, ZNF44,
ZNF440, ZNF441, ZNF442, ZNF443, ZNF444, ZNF445, ZNF446, ZNF449, ZNF45, ZNF451, ZNF454, ZNF460, ZNF460-AS1, ZNF461, ZNF462, ZNF467, ZNF468, ZNF470, ZNF470-DT, ZNF473, ZNF473-AS1, ZNF473CR, ZNF474, ZNF474-AS1, ZNF475,
ZNF48, ZNF480, ZNF483, ZNF484, ZNF485, ZNF486, ZNF487, ZNF488, ZNF490, ZNF491, ZNF493, ZNF496, ZNF497, ZNF500, ZNF501, ZNF502, ZNF503, ZNF503-AS1, ZNF503-AS2, ZNF506, ZNF507, ZNF510, ZNF511, ZNF511-PRAP1, ZNF512,
ZNF512B, ZNF513, ZNF514, ZNF516, ZNF516-AS1, ZNF516-DT, ZNF517, ZNF518A, ZNF518B, ZNF519, ZNF521, ZNF524, ZNF525, ZNF526, ZNF527, ZNF528, ZNF528-AS1, ZNF529, ZNF529-AS1, ZNF530, ZNF532, ZNF536, ZNF540, ZNF542P, ZNF543,
ZNF544, ZNF546, ZNF547, ZNF548, ZNF549, ZNF550, ZNF551, ZNF552, ZNF554, ZNF555, ZNF557, ZNF558, ZNF559, ZNF559-ZNF177, ZNF561, ZNF561-AS1, ZNF562, ZNF563, ZNF564, ZNF565, ZNF566, ZNF566-AS1, ZNF567, ZNF568, ZNF569,
ZNF56P, ZNF57, ZNF570, ZNF571, ZNF572, ZNF573, ZNF574, ZNF575, ZNF576, ZNF577, ZNF579, ZNF580, ZNF581, ZNF582, ZNF582-DT, ZNF583, ZNF584, ZNF585A, ZNF585B, ZNF586, ZNF587, ZNF587B, ZNF589, ZNF592, ZNF593,
ZNF594, ZNF594-DT, ZNF595, ZNF596, ZNF597, ZNF598, ZNF599, ZNF600, ZNF605, ZNF606, ZNF606-AS1, ZNF607, ZNF608, ZNF609, ZNF610, ZNF611, ZNF613, ZNF614, ZNF615, ZNF616, ZNF619, ZNF620, ZNF621, ZNF622, ZNF623,
ZNF624, ZNF625, ZNF626, ZNF627, ZNF628, ZNF629, ZNF630, ZNF638, ZNF639, ZNF641, ZNF644, ZNF646, ZNF649, ZNF649-AS1, ZNF652, ZNF652-AS1, ZNF653, ZNF654, ZNF655, ZNF658, ZNF66, ZNF660, ZNF664, ZNF665, ZNF667,
ZNF667-AS1, ZNF668, ZNF669, ZNF670, ZNF670-ZNF695, ZNF671, ZNF672, ZNF674, ZNF674-AS1, ZNF675, ZNF677, ZNF678, ZNF680, ZNF681, ZNF682, ZNF684, ZNF687, ZNF687-AS1, ZNF688, ZNF689, ZNF69, ZNF691, ZNF691-DT, ZNF692, ZNF692-DT,
ZNF695, ZNF696, ZNF697, ZNF699, ZNF7, ZNF70, ZNF700, ZNF701, ZNF702P, ZNF703, ZNF704, ZNF706, ZNF708, ZNF709, ZNF71, ZNF710, ZNF711, ZNF713, ZNF714, ZNF717, ZNF718, ZNF721, ZNF724, ZNF726, ZNF730,
ZNF736, ZNF737, ZNF738, ZNF74, ZNF740, ZNF746, ZNF747, ZNF747-DT, ZNF749, ZNF750, ZNF75A, ZNF75D, ZNF76, ZNF761, ZNF763, ZNF764, ZNF765, ZNF766, ZNF767P, ZNF768, ZNF77, ZNF770, ZNF771, ZNF773, ZNF774,
ZNF775, ZNF775-AS1, ZNF776, ZNF778, ZNF778-DT, ZNF780A, ZNF780B, ZNF782, ZNF783, ZNF784, ZNF785, ZNF786, ZNF787, ZNF789, ZNF79, ZNF790, ZNF790-AS1, ZNF791, ZNF792, ZNF793, ZNF793-AS1, ZNF799, ZNF8, ZNF8-DT, ZNF8-ERVK3-1,
ZNF800, ZNF805, ZNF808, ZNF81, ZNF813, ZNF814, ZNF816, ZNF816-ZNF321P, ZNF818P, ZNF821, ZNF823, ZNF826P, ZNF827, ZNF829, ZNF83, ZNF830, ZNF836, ZNF837, ZNF839, ZNF84, ZNF84-DT, ZNF843, ZNF844, ZNF845, ZNF85,
ZNF850, ZNF850-DT, ZNF852, ZNF860, ZNF862, ZNF865, ZNF875, ZNF876P, ZNF878, ZNF880, ZNF888, ZNF891, ZNF892, ZNF90, ZNF91, ZNF92, ZNF93, ZNFX1, ZNG1B, ZNG1E, ZNHIT1, ZNHIT2, ZNHIT3, ZNHIT6, ZNRD2,
ZNRF1, ZNRF2, ZNRF3, ZP1, ZP3, ZPBP2, ZPLD2P, ZPR1, ZRANB2, ZRANB2-DT, ZRANB3, ZRSR2, ZSCAN1, ZSCAN12, ZSCAN16, ZSCAN16-AS1, ZSCAN18, ZSCAN2, ZSCAN20, ZSCAN21, ZSCAN22, ZSCAN23, ZSCAN25, ZSCAN26, ZSCAN29,
ZSCAN30, ZSCAN31, ZSCAN32, ZSCAN4, ZSCAN5A, ZSCAN5A-AS1, ZSCAN9, ZSWIM1, ZSWIM2, ZSWIM3, ZSWIM4, ZSWIM5, ZSWIM6, ZSWIM7, ZSWIM8, ZSWIM9, ZUP1, ZW10, ZWILCH, ZWINT, ZXDC, ZYG11A, ZYG11B, ZYX, ZZEF1,
ZZZ3

Factor: REST (RE1 silencing transcription factor)
